Organism: Homo sapiens
Source: Harmonizome dataset GO Biological Process Annotations 2025
Set type: biological process
Association: gene-biological process associations from curated gene annotations
Measurement: association by literature curation

Genes (21):
APOM PNLIPRP3 APOA2 LCAT SCARB1 ABCA5 PNLIPRP2 APOC3 APOE PNLIP ABCG1 LPL PLTP LIPG APOC1 APOA4 CETP PNLIPRP1 LIPC APOA1 PLA2G3

Gene list: high-density lipoprotein particle remodeling
The acquisition, loss or modification of a protein or lipid within a high-density lipoprotein particle, including the hydrolysis of triglyceride by hepatic lipase, with the subsequent loss of free fatty acid, and the transfer of cholesterol esters from LDL to a triglyceride-rich lipoprotein particle by cholesteryl ester transfer protein (CETP), with the simultaneous transfer of triglyceride to LDL. (Gene Ontology, GO_0034375)
Link: http://amigo.geneontology.org/amigo/term/GO:0034375
